Organism: Homo sapiens
Source: Probes & Drugs

Targets (15):
- TNKS2 (tankyrase 2): cellular pActivity 7.86
- MEN1 (menin 1): biochemical pActivity 4.95
- TNKS (tankyrase): cellular pActivity 6.96
- KMT2A (lysine methyltransferase 2A): biochemical pActivity 4.95
- PARP2 (poly(ADP-ribose) polymerase 2): biochemical pActivity 6.48
- PARP1 (poly(ADP-ribose) polymerase 1): biochemical pActivity 6.46; cellular pActivity 6.03
- CYP1A2 (cytochrome P450 family 1 subfamily A member 2): biochemical pActivity 6.6; cellular pActivity 7.8
- HSD17B10 (hydroxysteroid 17-beta dehydrogenase 10): biochemical pActivity 5.1
- LMNA (lamin A/C): biochemical pActivity 5.05
- PMP22 (peripheral myelin protein 22): biochemical pActivity 4.17
- ALDH1A1 (aldehyde dehydrogenase 1 family member A1): biochemical pActivity 4.55
- GPR3 (G protein-coupled receptor 3): cellular pActivity 4.35
- KDM4E (lysine demethylase 4E): biochemical pActivity 4.47
- BLM (BLM RecQ like helicase): biochemical pActivity 4.55
- PARP15 (poly(ADP-ribose) polymerase family member 15): cellular pActivity 5.61

Compound: Phenanthridone
